DOF6 binding targets (part 1 of 2)
Arabidopsis thaliana, Plant Cistrome DAP-seq (O'Malley et al. 2016)

Family: C2C2dof
Product: Dof-type zinc finger DNA-binding family protein
GEO sample: GSM1925182
Assay: DAP-seq on PCR-amplified, unmethylated leaf genomic DNA
Peaks: 17475
Target rule: peak summit from 1,000 bp upstream to 200 bp downstream of the gene start

Genes with a peak near their start (5982):
3BETAHSD/D1, 4CL8, A/N-InvB, AAC1, AAC2, AACT1, AAE11, AAE13, AAE17, AAP3, AARE, AATP1, ABA2, ABA4, ABC1, ABCA7, ABCB1, ABCB11, ABCB12, ABCB13, ABCB15, ABCB6, ABCC11, ABCC13, ABCC2,
ABCC3, ABCC4, ABCC5, ABCD1, ABCG1, ABCG10, ABCG12, ABCG14, ABCG21, ABCG22, ABCG25, ABCG37, ABCG42, ABCG6, ABCG9, ABCI14, ABCI16, ABCI9, ABI1, ABI3, ABO5, ACA1, ACA11, ACA2, ACBP1,
ACBP3, ACD2, ACD32.1, ACHT4, ACHT5, ACL5, ACLA-3, ACR11, ACR4, ACS11, ACS7, ACT12, ACT8, ACT9, ACX3, ADF10, ADF4, ADF5, ADF7, ADG1, ADR1, ADR1-L2, ADS1, ADT2, AFH14,
AFP2, AGAL2, AGC2-1, AGD6, AGD8, AGD9, AGF2, AGL12, AGL15, AGL24, AGL28, AGL33, AGL41, AGL6, AGL61, AGL62, AGL65, AGL71, AGL72, AGL86, AGL97, AGL99, AGO10, AGO3, AGO4,
AGO9, AGP10, AGP17, AGP27, AGP31, AGP9, AHL18, AHP1, AHP2, AHP3, AHP4, AIB, AIL7, AILP1, AIP2, AIRP1, AKINBETA1, ALB3, ALDH2B4, ALE1, ALIS1, ALL1, ALMT9, AMI1, AMT1;2,
AMT2, AMY2, AMY3, ANNAT4, ANX1, ANX2, AP2, AP3, AP4.3A, APC2, APC8, APG2, APG7, APK1A, APK2B, APK3, APL4, APO4, APRL6, APS2, APS3, APX2, APY1, AQI, AR192,
AR401, ARA4, ARABIDILLO-2, ARAC5, ARASP, ARC3, ARD1, AREB3, ARF17, ARF2, ARF23, ARF3, ARF4, ARF9, ARFB1A, ARI1, ARI10, ARI8, ARI9, ARIA, ARK3, ARL2, ARO1, ARO4, ARP1,
ARP4, ARR15, ARR7, AS1, ASA1, ASD2, ASE1, ASF1B, ASG4, ASG5, ASHH1, ASP1, AT-HSFB2B, AT-P4H-1, AT1G01080, AT1G01250, AT1G01305, AT1G01320, AT1G01390, AT1G01830, AT1G01840, AT1G02040, AT1G02070, AT1G02074, AT1G02150,
AT1G02360, AT1G02380, AT1G02391, AT1G02470, AT1G02610, AT1G02620, AT1G02710, AT1G02952, AT1G03040, AT1G03220, AT1G03280, AT1G03320, AT1G03365, AT1G03370, AT1G03560, AT1G03620, AT1G03720, AT1G03730, AT1G03743, AT1G03746, AT1G03810, AT1G03820, AT1G03890, AT1G04290, AT1G04330,
AT1G04430, AT1G04500, AT1G04684, AT1G04890, AT1G04990, AT1G05060, AT1G05140, AT1G05290, AT1G05310, AT1G05320, AT1G05340, AT1G05577, AT1G05640, AT1G05650, AT1G05670, AT1G05675, AT1G05710, AT1G05740, AT1G05790, AT1G05910, AT1G05920, AT1G06020, AT1G06137, AT1G06210, AT1G06340,
AT1G06360, AT1G06440, AT1G06450, AT1G06475, AT1G06500, AT1G06710, AT1G06810, AT1G06840, AT1G06890, AT1G06900, AT1G07040, AT1G07120, AT1G07160, AT1G07170, AT1G07200, AT1G07210, AT1G07280, AT1G07300, AT1G07380, AT1G07473, AT1G07476, AT1G07520, AT1G07650, AT1G07660, AT1G07680,
AT1G07690, AT1G07700, AT1G07710, AT1G07850, AT1G08050, AT1G08160, AT1G08165, AT1G08315, AT1G08670, AT1G08760, AT1G08890, AT1G08910, AT1G08940, AT1G09040, AT1G09195, AT1G09250, AT1G09300, AT1G09400, AT1G09410, AT1G09460, AT1G09500, AT1G09520, AT1G09575, AT1G09625, AT1G09640,
AT1G09812, AT1G09880, AT1G09935, AT1G10040, AT1G10050, AT1G10090, AT1G10120, AT1G10610, AT1G10740, AT1G10750, AT1G10780, AT1G10790, AT1G10980, AT1G11030, AT1G11112, AT1G11120, AT1G11160, AT1G11170, AT1G11175, AT1G11185, AT1G11210, AT1G11270, AT1G11470, AT1G11550, AT1G11660,
AT1G11710, AT1G11820, AT1G11925, AT1G11940, AT1G11950, AT1G11960, AT1G11970, AT1G12000, AT1G12080, AT1G12330, AT1G12380, AT1G12451, AT1G12460, AT1G12490, AT1G12620, AT1G12660, AT1G12760, AT1G12805, AT1G12810, AT1G13000, AT1G13010, AT1G13040, AT1G13195, AT1G13200, AT1G13230,
AT1G13360, AT1G13380, AT1G13480, AT1G13485, AT1G13570, AT1G13640, AT1G13670, AT1G13920, AT1G13930, AT1G13940, AT1G14010, AT1G14020, AT1G14040, AT1G14180, AT1G14340, AT1G14455, AT1G14460, AT1G14480, AT1G14490, AT1G14500, AT1G14518, AT1G14590, AT1G14630, AT1G14686, AT1G14688,
AT1G14710, AT1G14755, AT1G14770, AT1G14780, AT1G14820, AT1G14910, AT1G14990, AT1G15060, AT1G15090, AT1G15160, AT1G15240, AT1G15280, AT1G15330, AT1G15350, AT1G15370, AT1G15420, AT1G15430, AT1G15450, AT1G15670, AT1G15757, AT1G15850, AT1G15860, AT1G15970, AT1G16022, AT1G16025,
AT1G16210, AT1G16220, AT1G16230, AT1G16310, AT1G16430, AT1G16500, AT1G16515, AT1G16520, AT1G16630, AT1G16635, AT1G16640, AT1G16650, AT1G16670, AT1G16680, AT1G16750, AT1G16870, AT1G17150, AT1G17230, AT1G17300, AT1G17340, AT1G17360, AT1G17570, AT1G17930, AT1G18070, AT1G18210,
AT1G18290, AT1G18382, AT1G18460, AT1G18530, AT1G18610, AT1G18660, AT1G18720, AT1G18740, AT1G18745, AT1G18770, AT1G18773, AT1G18810, AT1G18850, AT1G18871, AT1G19000, AT1G19010, AT1G19086, AT1G19160, AT1G19170, AT1G19320, AT1G19330, AT1G19340, AT1G19370, AT1G19430, AT1G19530,
AT1G19600, AT1G19840, AT1G19930, AT1G19970, AT1G20135, AT1G20360, AT1G20410, AT1G20530, AT1G20550, AT1G20680, AT1G20690, AT1G20735, AT1G20800, AT1G20810, AT1G20823, AT1G20910, AT1G20970, AT1G21000, AT1G21090, AT1G21140, AT1G21326, AT1G21327, AT1G21350, AT1G21475, AT1G21520,
AT1G21528, AT1G21530, AT1G21660, AT1G21740, AT1G21800, AT1G21810, AT1G21835, AT1G22060, AT1G22110, AT1G22170, AT1G22230, AT1G22330, AT1G22420, AT1G22440, AT1G22490, AT1G22610, AT1G22630, AT1G22700, AT1G22810, AT1G22830, AT1G22882, AT1G22970, AT1G22980, AT1G23030, AT1G23130,
AT1G23149, AT1G23150, AT1G23180, AT1G23270, AT1G23450, AT1G23520, AT1G23530, AT1G23700, AT1G23880, AT1G23910, AT1G23940, AT1G24000, AT1G24090, AT1G24095, AT1G24130, AT1G24210, AT1G24320, AT1G24330, AT1G24388, AT1G24420, AT1G24480, AT1G24570, AT1G24577, AT1G24600, AT1G24620,
AT1G24735, AT1G25320, AT1G25472, AT1G25500, AT1G25570, AT1G26180, AT1G26190, AT1G26235, AT1G26270, AT1G26550, AT1G26558, AT1G26680, AT1G26720, AT1G26790, AT1G26930, AT1G27050, AT1G27150, AT1G27170, AT1G27200, AT1G27220, AT1G27250, AT1G27260, AT1G27290, AT1G27330, AT1G27385,
AT1G27461, AT1G27595, AT1G27690, AT1G27752, AT1G27850, AT1G27900, AT1G28030, AT1G28060, AT1G28090, AT1G28100, AT1G28160, AT1G28190, AT1G28305, AT1G28306, AT1G28375, AT1G28395, AT1G28400, AT1G28500, AT1G28510, AT1G28570, AT1G28580, AT1G28710, AT1G28740, AT1G28750, AT1G28760,
AT1G29240, AT1G29290, AT1G29310, AT1G29320, AT1G29357, AT1G29370, AT1G29380, AT1G29670, AT1G29730, AT1G29785, AT1G29790, AT1G29810, AT1G29820, AT1G29965, AT1G29980, AT1G30016, AT1G30050, AT1G30440, AT1G30550, AT1G30600, AT1G30660, AT1G30780, AT1G30845, AT1G31250, AT1G31258,
AT1G31300, AT1G31310, AT1G31319, AT1G31440, AT1G31720, AT1G31780, AT1G31940, AT1G32030, AT1G32090, AT1G32140, AT1G32172, AT1G32280, AT1G32470, AT1G32600, AT1G32740, AT1G32780, AT1G32860, AT1G32928, AT1G32930, AT1G32980, AT1G33170, AT1G33250, AT1G33340, AT1G33475, AT1G33480,
AT1G33607, AT1G33710, AT1G33790, AT1G33830, AT1G33900, AT1G33950, AT1G33970, AT1G34030, AT1G34320, AT1G34420, AT1G34640, AT1G35150, AT1G35255, AT1G35350, AT1G35490, AT1G36070, AT1G36095, AT1G36350, AT1G36380, AT1G36622, AT1G36920, AT1G36925, AT1G36942, AT1G36970, AT1G42980,
AT1G43910, AT1G44020, AT1G44120, AT1G44542, AT1G44608, AT1G44674, AT1G44740, AT1G44770, AT1G45010, AT1G45170, AT1G45180, AT1G45332, AT1G45403, AT1G47278, AT1G47330, AT1G47370, AT1G47390, AT1G47495, AT1G47497, AT1G47530, AT1G47670, AT1G47680, AT1G47730, AT1G47765, AT1G47810,
AT1G48070, AT1G48080, AT1G48180, AT1G48200, AT1G48210, AT1G48220, AT1G48400, AT1G48510, AT1G48530, AT1G48540, AT1G48590, AT1G48670, AT1G48730, AT1G48745, AT1G48830, AT1G48840, AT1G48953, AT1G48960, AT1G48970, AT1G49032, AT1G49170, AT1G49200, AT1G49210, AT1G49230, AT1G49310,
AT1G49360, AT1G49390, AT1G49470, AT1G49475, AT1G49560, AT1G49740, AT1G49850, AT1G49960, AT1G50020, AT1G50100, AT1G50110, AT1G50325, AT1G50380, AT1G50470, AT1G50603, AT1G50660, AT1G50820, AT1G50830, AT1G50930, AT1G50950, AT1G51040, AT1G51130, AT1G51200, AT1G51240, AT1G51340,
AT1G51355, AT1G51380, AT1G51400, AT1G51405, AT1G51480, AT1G51520, AT1G51530, AT1G51538, AT1G51645, AT1G51720, AT1G51730, AT1G51970, AT1G52060, AT1G52140, AT1G52300, AT1G52315, AT1G52320, AT1G52342, AT1G52350, AT1G52360, AT1G52695, AT1G52750, AT1G52820, AT1G52930, AT1G53010,
AT1G53030, AT1G53035, AT1G53039, AT1G53040, AT1G53163, AT1G53366, AT1G53370, AT1G53400, AT1G53430, AT1G53450, AT1G53625, AT1G53633, AT1G53660, AT1G53705, AT1G53780, AT1G53785, AT1G53790, AT1G53800, AT1G53980, AT1G54020, AT1G54240, AT1G54280, AT1G54310, AT1G54440, AT1G54460,
AT1G54775, AT1G54790, AT1G54820, AT1G54980, AT1G55170, AT1G55200, AT1G55207, AT1G55210, AT1G55265, AT1G55360, AT1G55380, AT1G55475, AT1G55525, AT1G55530, AT1G55590, AT1G55615, AT1G55650, AT1G55660, AT1G55760, AT1G55800, AT1G55840, AT1G55950, AT1G56080, AT1G56085, AT1G56230,
AT1G56385, AT1G56418, AT1G56553, AT1G56612, AT1G56660, AT1G57610, AT1G57613, AT1G57630, AT1G57710, AT1G57775, AT1G57790, AT1G57850, AT1G58007, AT1G58037, AT1G58060, AT1G58070, AT1G58090, AT1G58110, AT1G58242, AT1G58400, AT1G58590, AT1G58602, AT1G59453, AT1G59535, AT1G59550,
AT1G59780, AT1G60060, AT1G60230, AT1G60360, AT1G60370, AT1G60610, AT1G60640, AT1G60670, AT1G60783, AT1G60820, AT1G61000, AT1G61060, AT1G61080, AT1G61090, AT1G61105, AT1G61165, AT1G61170, AT1G61240, AT1G61350, AT1G61400, AT1G61420, AT1G61500, AT1G61575, AT1G61600, AT1G61730,
AT1G61750, AT1G61760, AT1G61910, AT1G61920, AT1G62030, AT1G62045, AT1G62050, AT1G62060, AT1G62070, AT1G62085, AT1G62160, AT1G62170, AT1G62250, AT1G62270, AT1G62305, AT1G62310, AT1G62320, AT1G62350, AT1G62420, AT1G62500, AT1G62690, AT1G62880, AT1G63105, AT1G63110, AT1G63230,
AT1G63240, AT1G63295, AT1G63300, AT1G63410, AT1G63470, AT1G63490, AT1G63510, AT1G63520, AT1G63570, AT1G63580, AT1G63660, AT1G63720, AT1G63730, AT1G63740, AT1G63820, AT1G63830, AT1G63855, AT1G63960, AT1G64050, AT1G64065, AT1G64195, AT1G64235, AT1G64290, AT1G64355, AT1G64580,
AT1G64610, AT1G64618, AT1G64625, AT1G64700, AT1G64760, AT1G64830, AT1G64840, AT1G64920, AT1G65032, AT1G65070, AT1G65160, AT1G65180, AT1G65342, AT1G65570, AT1G65690, AT1G65710, AT1G65780, AT1G65810, AT1G65830, AT1G65920, AT1G66020, AT1G66080, AT1G66090, AT1G66173, AT1G66235,
AT1G66430, AT1G66480, AT1G66490, AT1G66500, AT1G66610, AT1G66760, AT1G66860, AT1G67050, AT1G67150, AT1G67310, AT1G67325, AT1G67330, AT1G67360, AT1G67410, AT1G67420, AT1G67470, AT1G67530, AT1G67590, AT1G67623, AT1G67640, AT1G67650, AT1G67660, AT1G67720, AT1G67800, AT1G67850,
AT1G68070, AT1G68140, AT1G68220, AT1G68230, AT1G68330, AT1G68400, AT1G68430, AT1G68568, AT1G68585, AT1G68820, AT1G68920, AT1G68935, AT1G69070, AT1G69170, AT1G69250, AT1G69252, AT1G69290, AT1G69420, AT1G69485, AT1G69523, AT1G69572, AT1G69580, AT1G69610, AT1G69660, AT1G69680,
AT1G69790, AT1G69818, AT1G69825, AT1G69900, AT1G69910, AT1G69990, AT1G70030, AT1G70040, AT1G70110, AT1G70120, AT1G70130, AT1G70150, AT1G70250, AT1G70270, AT1G70340, AT1G70390, AT1G70400, AT1G70470, AT1G70480, AT1G70581, AT1G70630, AT1G70740, AT1G70780, AT1G70782, AT1G70810,
AT1G70870, AT1G70944, AT1G70985, AT1G70990, AT1G71015, AT1G71110, AT1G71360, AT1G71420, AT1G71430, AT1G71460, AT1G71470, AT1G71480, AT1G71690, AT1G71695, AT1G71700, AT1G71810, AT1G71828, AT1G71866, AT1G71870, AT1G72010, AT1G72140, AT1G72175, AT1G72210, AT1G72230, AT1G72416,
AT1G72490, AT1G72570, AT1G72580, AT1G72600, AT1G72720, AT1G72790, AT1G72840, AT1G72880, AT1G72890, AT1G72950, AT1G72960, AT1G73110, AT1G73350, AT1G73380, AT1G73440, AT1G73610, AT1G73650, AT1G73655, AT1G73660, AT1G73875, AT1G73900, AT1G74010, AT1G74120, AT1G74300, AT1G74510,
AT1G74545, AT1G74630, AT1G74680, AT1G74790, AT1G74860, AT1G74870, AT1G75060, AT1G75070, AT1G75090, AT1G75260, AT1G75295, AT1G75560, AT1G75570, AT1G75590, AT1G75717, AT1G75760, AT1G75800, AT1G75810, AT1G76110, AT1G76120, AT1G76140, AT1G76190, AT1G76230, AT1G76250, AT1G76270,
AT1G76290, AT1G76360, AT1G76380, AT1G76405, AT1G76460, AT1G76550, AT1G76580, AT1G76610, AT1G76620, AT1G76660, AT1G76670, AT1G76700, AT1G76770, AT1G76800, AT1G76910, AT1G76994, AT1G77020, AT1G77060, AT1G77122, AT1G77220, AT1G77290, AT1G77310, AT1G77400, AT1G77405, AT1G77460,
AT1G77480, AT1G77500, AT1G77580, AT1G77655, AT1G77670, AT1G77680, AT1G77700, AT1G77750, AT1G77810, AT1G77885, AT1G77890, AT1G77930, AT1G78110, AT1G78250, AT1G78265, AT1G78480, AT1G78810, AT1G78820, AT1G78860, AT1G78865, AT1G78880, AT1G78882, AT1G78890, AT1G79020, AT1G79030,
AT1G79170, AT1G79420, AT1G79470, AT1G79480, AT1G79570, AT1G79980, AT1G79990, AT1G80220, AT1G80245, AT1G80360, AT1G80450, AT1G80510, AT1G80530, AT1G80540, AT1G80620, AT1G80630, AT1G80640, AT1G80810, AT1G80831, AT1G80870, AT1G80880, AT2G01023, AT2G01160, AT2G01210, AT2G01220,
AT2G01275, AT2G01370, AT2G01410, AT2G01422, AT2G01580, AT2G01710, AT2G01818, AT2G01820, AT2G01913, AT2G01970, AT2G01990, AT2G02400, AT2G02410, AT2G02515, AT2G02520, AT2G02880, AT2G02890, AT2G02900, AT2G03180, AT2G03250, AT2G03410, AT2G03500, AT2G03580, AT2G03630, AT2G03740,
AT2G03750, AT2G03770, AT2G03780, AT2G03931, AT2G03932, AT2G03938, AT2G04037, AT2G04045, AT2G04050, AT2G04070, AT2G04090, AT2G04230, AT2G04235, AT2G04495, AT2G04675, AT2G04740, AT2G05270, AT2G05294, AT2G05330, AT2G05420, AT2G05500, AT2G05510, AT2G05580, AT2G05645, AT2G05760,
AT2G05786, AT2G05790, AT2G05914, AT2G06020, AT2G06420, AT2G06562, AT2G07042, AT2G07110, AT2G07200, AT2G07687, AT2G10020, AT2G10537, AT2G10940, AT2G10965, AT2G11620, AT2G12405, AT2G12461, AT2G12905, AT2G13295, AT2G13450, AT2G13463, AT2G13690, AT2G13720, AT2G13900, AT2G14060,
AT2G14160, AT2G14270, AT2G14290, AT2G14690, AT2G14692, AT2G14830, AT2G15170, AT2G15240, AT2G15270, AT2G15320, AT2G15345, AT2G15440, AT2G15590, AT2G15730, AT2G15760, AT2G15830, AT2G15900, AT2G16005, AT2G16019, AT2G16020, AT2G16200, AT2G16594, AT2G16595, AT2G16750, AT2G16870,
AT2G16880, AT2G16881, AT2G16980, AT2G16990, AT2G17036, AT2G17140, AT2G17320, AT2G17442, AT2G17540, AT2G17650, AT2G17723, AT2G17760, AT2G17845, AT2G17860, AT2G17880, AT2G18070, AT2G18150, AT2G18162, AT2G18180, AT2G18193, AT2G18240, AT2G18480, AT2G18530, AT2G18590, AT2G18630,
AT2G18670, AT2G18780, AT2G18910, AT2G18920, AT2G18930, AT2G19010, AT2G19210, AT2G19240, AT2G19350, AT2G19360, AT2G19420, AT2G19440, AT2G19540, AT2G19572, AT2G19582, AT2G19660, AT2G19700, AT2G19710, AT2G19796, AT2G19850, AT2G19960, AT2G20010, AT2G20060, AT2G20080, AT2G20100,
AT2G20320, AT2G20450, AT2G20550, AT2G20721, AT2G20722, AT2G20723, AT2G20725, AT2G20740, AT2G20830, AT2G21010, AT2G21080, AT2G21130, AT2G21210, AT2G21350, AT2G21380, AT2G21640, AT2G21670, AT2G21680, AT2G21860, AT2G22145, AT2G22345, AT2G22420, AT2G22460, AT2G22482, AT2G22520,
AT2G22600, AT2G22660, AT2G22720, AT2G22730, AT2G22900, AT2G22905, AT2G22941, AT2G23360, AT2G23440, AT2G23450, AT2G23520, AT2G23530, AT2G23672, AT2G23680, AT2G23700, AT2G23780, AT2G23790, AT2G23830, AT2G23890, AT2G23900, AT2G23940, AT2G23950, AT2G24030, AT2G24040, AT2G24140,
AT2G24230, AT2G24250, AT2G24310, AT2G24330, AT2G24395, AT2G24440, AT2G24470, AT2G24480, AT2G24513, AT2G24545, AT2G24615, AT2G24617, AT2G24696, AT2G24700, AT2G24755, AT2G24800, AT2G24810, AT2G24880, AT2G25070, AT2G25220, AT2G25430, AT2G25460, AT2G25565, AT2G25590, AT2G25650,
AT2G25790, AT2G25830, AT2G25920, AT2G26030, AT2G26160, AT2G26190, AT2G26230, AT2G26267, AT2G26270, AT2G26340, AT2G26380, AT2G26390, AT2G26440, AT2G26511, AT2G26520, AT2G26600, AT2G26695, AT2G26730, AT2G26860, AT2G26882, AT2G27090, AT2G27130, AT2G27140, AT2G27228, AT2G27360,
AT2G27402, AT2G27500, AT2G27505, AT2G27520, AT2G27560, AT2G27650, AT2G27680, AT2G27700, AT2G27710, AT2G27930, AT2G28050, AT2G28080, AT2G28140, AT2G28270, AT2G28310, AT2G28315, AT2G28400, AT2G28401, AT2G28410, AT2G28480, AT2G28540, AT2G28580, AT2G28660, AT2G28710, AT2G28770,
AT2G28810, AT2G28870, AT2G28920, AT2G29263, AT2G29290, AT2G29320, AT2G29520, AT2G29790, AT2G29810, AT2G29995, AT2G30050, AT2G30090, AT2G30115, AT2G30350, AT2G30362, AT2G30450, AT2G30460, AT2G30540, AT2G30600, AT2G30620, AT2G30650, AT2G30690, AT2G30700, AT2G30710, AT2G30840,
AT2G30933, AT2G30940, AT2G30942, AT2G30960, AT2G30984, AT2G31005, AT2G31010, AT2G31110, AT2G31210, AT2G31390, AT2G31540, AT2G31590, AT2G31710, AT2G31820, AT2G31920, AT2G31930, AT2G31940, AT2G32000, AT2G32060, AT2G32090, AT2G32110, AT2G32150, AT2G32190, AT2G32200, AT2G32210,
AT2G32240, AT2G32275, AT2G32280, AT2G32295, AT2G32310, AT2G32315, AT2G32340, AT2G32487, AT2G32520, AT2G32650, AT2G32710, AT2G32730, AT2G32820, AT2G32850, AT2G32885, AT2G33170, AT2G33320, AT2G33400, AT2G33509, AT2G33520, AT2G33620, AT2G33720, AT2G33830, AT2G33840, AT2G33900,
AT2G33910, AT2G33960, AT2G33970, AT2G34080, AT2G34110, AT2G34140, AT2G34150, AT2G34186, AT2G34190, AT2G34200, AT2G34240, AT2G34280, AT2G34290, AT2G34340, AT2G34400, AT2G34530, AT2G34540, AT2G34585, AT2G34670, AT2G34730, AT2G34890, AT2G34950, AT2G35155, AT2G35170, AT2G35280,
AT2G35360, AT2G35380, AT2G35540, AT2G35580, AT2G35585, AT2G35730, AT2G35733, AT2G35736, AT2G35820, AT2G35880, AT2G36325, AT2G36340, AT2G36410, AT2G36500, AT2G36520, AT2G36550, AT2G36570, AT2G36632, AT2G36650, AT2G36710, AT2G36780, AT2G36792, AT2G36885, AT2G36916, AT2G37030,
AT2G37050, AT2G37100, AT2G37150, AT2G37160, AT2G37190, AT2G37362, AT2G37420, AT2G37435, AT2G37520, AT2G37530, AT2G37555, AT2G37600, AT2G37650, AT2G37780, AT2G37810, AT2G37820, AT2G37900, AT2G37910, AT2G37930, AT2G38090, AT2G38150, AT2G38240, AT2G38250, AT2G38300, AT2G38370,
AT2G38410, AT2G38420, AT2G38510, AT2G38610, AT2G38660, AT2G38920, AT2G38970, AT2G38995, AT2G39170, AT2G39430, AT2G39630, AT2G39710, AT2G39790, AT2G39805, AT2G39851, AT2G39855, AT2G39860, AT2G39870, AT2G39980, AT2G40081, AT2G40110, AT2G40116, AT2G40120, AT2G40240, AT2G40290,
AT2G40350, AT2G40390, AT2G40400, AT2G40435, AT2G40440, AT2G40480, AT2G40500, AT2G40520, AT2G40530, AT2G40650, AT2G40720, AT2G40780, AT2G40815, AT2G40820, AT2G40910, AT2G41060, AT2G41170, AT2G41233, AT2G41250, AT2G41330, AT2G41390, AT2G41451, AT2G41550, AT2G41640, AT2G41800,
AT2G41835, AT2G41840, AT2G41905, AT2G41910, AT2G41980, AT2G42040, AT2G42080, AT2G42100, AT2G42190, AT2G42320, AT2G42360, AT2G42450, AT2G42690, AT2G42700, AT2G42970, AT2G42975, AT2G43110, AT2G43120, AT2G43160, AT2G43230, AT2G43340, AT2G43440, AT2G43445, AT2G43530, AT2G43540,
AT2G43550, AT2G43760, AT2G43795, AT2G43945, AT2G43990, AT2G44000, AT2G44130, AT2G44210, AT2G44360, AT2G44430, AT2G44600, AT2G44670, AT2G44700, AT2G44760, AT2G44800, AT2G44930, AT2G45126, AT2G45300, AT2G45340, AT2G45434, AT2G45460, AT2G45540, AT2G45590, AT2G45670, AT2G45750,
AT2G45820, AT2G45850, AT2G46060, AT2G46100, AT2G46200, AT2G46250, AT2G46308, AT2G46380, AT2G46455, AT2G46460, AT2G46494, AT2G46567, AT2G46630, AT2G46810, AT2G46890, AT2G46900, AT2G46910, AT2G47120, AT2G47150, AT2G47250, AT2G47390, AT2G47570, AT2G47790, AT2G47960, AT2G48020,
AT2G48030, AT2G48080, AT3G01060, AT3G01175, AT3G01310, AT3G01325, AT3G01430, AT3G01435, AT3G01450, AT3G01572, AT3G01690, AT3G01710, AT3G01720, AT3G01730, AT3G01750, AT3G01810, AT3G01870, AT3G01920, AT3G01960, AT3G02070, AT3G02120, AT3G02220, AT3G02290, AT3G02400, AT3G02490,
AT3G02560, AT3G02700, AT3G02710, AT3G02770, AT3G02880, AT3G02910, AT3G03150, AT3G03230, AT3G03270, AT3G03350, AT3G03460, AT3G03510, AT3G03550, AT3G03700, AT3G03726, AT3G03770, AT3G03790, AT3G04000, AT3G04040, AT3G04050, AT3G04130, AT3G04170, AT3G04350, AT3G04545, AT3G04550,
AT3G04590, AT3G04600, AT3G04700, AT3G04732, AT3G04855, AT3G04960, AT3G05050, AT3G05220, AT3G05230, AT3G05320, AT3G05327, AT3G05450, AT3G05460, AT3G05725, AT3G05770, AT3G05905, AT3G05940, AT3G06070, AT3G06090, AT3G06142, AT3G06145, AT3G06150, AT3G06210, AT3G06330, AT3G06340,
AT3G06390, AT3G06435, AT3G06455, AT3G06590, AT3G06620, AT3G06760, AT3G06770, AT3G06778, AT3G06880, AT3G06890, AT3G06962, AT3G07090, AT3G07115, AT3G07120, AT3G07250, AT3G07260, AT3G07270, AT3G07290, AT3G07320, AT3G07450, AT3G07500, AT3G07540, AT3G07568, AT3G07620, AT3G07690,
AT3G07710, AT3G07720, AT3G07750, AT3G07790, AT3G07810, AT3G07820, AT3G07870, AT3G07930, AT3G08030, AT3G08600, AT3G08610, AT3G08620, AT3G08636, AT3G08640, AT3G08650, AT3G08660, AT3G08762, AT3G09010, AT3G09085, AT3G09160, AT3G09440, AT3G09500, AT3G09505, AT3G09735, AT3G09800,
AT3G09925, AT3G09930, AT3G09970, AT3G09980, AT3G10015, AT3G10120, AT3G10185, AT3G10330, AT3G10526, AT3G10610, AT3G10790, AT3G10880, AT3G10930, AT3G10990, AT3G11000, AT3G11210, AT3G11230, AT3G11405, AT3G11600, AT3G11680, AT3G11740, AT3G11760, AT3G11773, AT3G11930, AT3G12180,
AT3G12190, AT3G12210, AT3G12260, AT3G12345, AT3G12350, AT3G12470, AT3G12730, AT3G12760, AT3G12840, AT3G12870, AT3G12880, AT3G12915, AT3G12950, AT3G13000, AT3G13020, AT3G13061, AT3G13062, AT3G13180, AT3G13190, AT3G13227, AT3G13277, AT3G13480, AT3G13500, AT3G13560, AT3G13594,
AT3G13630, AT3G13650, AT3G13660, AT3G13680, AT3G13760, AT3G13770, AT3G13820, AT3G13898, AT3G13900, AT3G13910, AT3G13930, AT3G13980, AT3G13990, AT3G14170, AT3G14172, AT3G14260, AT3G14410, AT3G14460, AT3G14780, AT3G14840, AT3G14860, AT3G15300, AT3G15357, AT3G15359, AT3G15380,
AT3G15395, AT3G15420, AT3G15430, AT3G15440, AT3G15450, AT3G15480, AT3G15490, AT3G15690, AT3G15720, AT3G15740, AT3G15750, AT3G15800, AT3G15870, AT3G15890, AT3G16020, AT3G16060, AT3G16070, AT3G16160, AT3G16180, AT3G16230, AT3G16280, AT3G16350, AT3G16530, AT3G16552, AT3G16555,
AT3G16560, AT3G16660, AT3G16712, AT3G16800, AT3G16820, AT3G16880, AT3G16940, AT3G16960, AT3G16970, AT3G17080, AT3G17120, AT3G17155, AT3G17190, AT3G17261, AT3G17270, AT3G17370, AT3G17380, AT3G17400, AT3G17450, AT3G17490, AT3G17500, AT3G17580, AT3G17740, AT3G17750, AT3G17800,
AT3G17940, AT3G17950, AT3G17998, AT3G18020, AT3G18050, AT3G18420, AT3G18450, AT3G18470, AT3G18580, AT3G18640, AT3G18670, AT3G18680, AT3G18773, AT3G18900, AT3G18930, AT3G18940, AT3G18950, AT3G19030, AT3G19035, AT3G19055, AT3G19085, AT3G19100, AT3G19300, AT3G19310, AT3G19360,
AT3G19370, AT3G19440, AT3G19680, AT3G19790, AT3G19800, AT3G20155, AT3G20200, AT3G20370, AT3G20557, AT3G20640, AT3G20730, AT3G20760, AT3G20898, AT3G20920, AT3G20930, AT3G20966, AT3G21080, AT3G21140, AT3G21330, AT3G21338, AT3G21390, AT3G21410, AT3G21540, AT3G21610, AT3G21650,
AT3G21710, AT3G21770, AT3G21945, AT3G22022, AT3G22070, AT3G22080, AT3G22090, AT3G22104, AT3G22142, AT3G22150, AT3G22270, AT3G22275, AT3G22290, AT3G22436, AT3G22440, AT3G22470, AT3G22510, AT3G22520, AT3G22580, AT3G22600, AT3G22620, AT3G22870, AT3G22940, AT3G22968, AT3G22970,
AT3G23170, AT3G23172, AT3G23190, AT3G23300, AT3G23390, AT3G23420, AT3G23910, AT3G23930, AT3G23955, AT3G23960, AT3G24110, AT3G24190, AT3G24200, AT3G24210, AT3G24250, AT3G24420, AT3G24517, AT3G24518, AT3G24535, AT3G24610, AT3G24612, AT3G24614, AT3G24615, AT3G24700, AT3G25030,
AT3G25120, AT3G25130, AT3G25190, AT3G25200, AT3G25210, AT3G25233, AT3G25240, AT3G25260, AT3G25290, AT3G25597, AT3G25610, AT3G25660, AT3G25727, AT3G25750, AT3G25795, AT3G26040, AT3G26511, AT3G26560, AT3G26561, AT3G26747, AT3G26782, AT3G26934, AT3G26935, AT3G26950, AT3G27025,
AT3G27027, AT3G27040, AT3G27050, AT3G27150, AT3G27230, AT3G27320, AT3G27329, AT3G27330, AT3G27340, AT3G27390, AT3G27400, AT3G27590, AT3G27700, AT3G27809, AT3G27835, AT3G27884, AT3G27968, AT3G27970, AT3G28155, AT3G28310, AT3G28330, AT3G28530, AT3G28540, AT3G28550, AT3G28580,
AT3G28600, AT3G28620, AT3G28680, AT3G28700, AT3G28870, AT3G28925, AT3G28958, AT3G29034, AT3G29050, AT3G29070, AT3G29075, AT3G29130, AT3G29255, AT3G29270, AT3G29633, AT3G29797, AT3G30220, AT3G30230, AT3G30280, AT3G30345, AT3G30580, AT3G30820, AT3G32036, AT3G32040, AT3G32160,
AT3G32180, AT3G33187, AT3G33528, AT3G33530, AT3G41761, AT3G42130, AT3G42155, AT3G42160, AT3G42550, AT3G42565, AT3G42660, AT3G42780, AT3G42830, AT3G42850, AT3G42940, AT3G43250, AT3G43402, AT3G43430, AT3G43431, AT3G43490, AT3G43610, AT3G43750, AT3G43833, AT3G43900, AT3G44070,
AT3G44090, AT3G44160, AT3G44171, AT3G44180, AT3G44220, AT3G44280, AT3G44440, AT3G44760, AT3G44780, AT3G44800, AT3G44820, AT3G44830, AT3G44955, AT3G44960, AT3G44970, AT3G45160, AT3G45210, AT3G45230, AT3G45245, AT3G45248, AT3G45275, AT3G45285, AT3G45390, AT3G45400, AT3G45430,
AT3G45443, AT3G45460, AT3G45525, AT3G45630, AT3G45810, AT3G45851, AT3G45965, AT3G46110, AT3G46190, AT3G46220, AT3G46240, AT3G46300, AT3G46410, AT3G46680, AT3G46690, AT3G46700, AT3G46720, AT3G46875, AT3G46880, AT3G46910, AT3G46990, AT3G47050, AT3G47120, AT3G47130, AT3G47150,
AT3G47200, AT3G47210, AT3G47250, AT3G47342, AT3G47347, AT3G47348, AT3G47380, AT3G47400, AT3G47560, AT3G47570, AT3G47800, AT3G47910, AT3G48030, AT3G48060, AT3G48131, AT3G48185, AT3G48208, AT3G48230, AT3G48440, AT3G48480, AT3G48510, AT3G48550, AT3G48570, AT3G48675, AT3G48840,
AT3G48970, AT3G48980, AT3G49115, AT3G49142, AT3G49150, AT3G49210, AT3G49220, AT3G49350, AT3G49440, AT3G49510, AT3G49810, AT3G49820, AT3G49930, AT3G49950, AT3G49960, AT3G50020, AT3G50050, AT3G50120, AT3G50200, AT3G50340, AT3G50350, AT3G50380, AT3G50390, AT3G50505, AT3G50570,
AT3G50650, AT3G50695, AT3G50710, AT3G50780, AT3G50800, AT3G50808, AT3G50810, AT3G50845, AT3G50860, AT3G50925, AT3G51070, AT3G51075, AT3G51150, AT3G51290, AT3G51340, AT3G51400, AT3G51620, AT3G51632, AT3G51670, AT3G51710, AT3G51720, AT3G51750, AT3G51870, AT3G51930, AT3G51950,
AT3G52230, AT3G52260, AT3G52330, AT3G52480, AT3G52520, AT3G52561, AT3G52580, AT3G52610, AT3G52630, AT3G52740, AT3G52748, AT3G52900, AT3G52990, AT3G53065, AT3G53070, AT3G53235, AT3G53560, AT3G53590, AT3G53690, AT3G53950, AT3G54080, AT3G54120, AT3G54210, AT3G54250, AT3G54270,
AT3G54290, AT3G54390, AT3G54400, AT3G54410, AT3G54500, AT3G54550, AT3G54625, AT3G54680, AT3G54760, AT3G54780, AT3G54830, AT3G54925, AT3G55080, AT3G55350, AT3G55390, AT3G55410, AT3G55430, AT3G55550, AT3G55605, AT3G55640, AT3G55650, AT3G55890, AT3G55930, AT3G55940, AT3G56230,
AT3G56370, AT3G56408, AT3G56430, AT3G56480, AT3G56520, AT3G56580, AT3G56590, AT3G56730, AT3G56760, AT3G56770, AT3G56780, AT3G56810, AT3G57072, AT3G57120, AT3G57157, AT3G57160, AT3G57200, AT3G57210, AT3G57220, AT3G57250, AT3G57280, AT3G57310, AT3G57400, AT3G57450, AT3G57460,
AT3G57490, AT3G57500, AT3G57590, AT3G57600, AT3G57640, AT3G57780, AT3G57830, AT3G57930, AT3G57940, AT3G57950, AT3G57965, AT3G57990, AT3G58210, AT3G58290, AT3G58310, AT3G58320, AT3G58380, AT3G58420, AT3G58600, AT3G58690, AT3G58720, AT3G58730, AT3G58760, AT3G58770, AT3G58800,
AT3G58877, AT3G58880, AT3G58890, AT3G59070, AT3G59080, AT3G59150, AT3G59210, AT3G59230, AT3G59300, AT3G59320, AT3G59340, AT3G59350, AT3G59440, AT3G59460, AT3G59540, AT3G59570, AT3G59580, AT3G59590, AT3G59610, AT3G59620, AT3G59660, AT3G59670, AT3G59680, AT3G59740, AT3G59750,
AT3G59765, AT3G59880, AT3G59926, AT3G59930, AT3G60310, AT3G60320, AT3G60450, AT3G60510, AT3G60560, AT3G60680, AT3G60690, AT3G60700, AT3G60850, AT3G61010, AT3G61100, AT3G61105, AT3G61610, AT3G61660, AT3G61670, AT3G61790, AT3G61820, AT3G61825, AT3G61898, AT3G61920, AT3G61950,
AT3G62040, AT3G62050, AT3G62070, AT3G62080, AT3G62110, AT3G62270, AT3G62380, AT3G62400, AT3G62422, AT3G62460, AT3G62530, AT3G62620, AT3G62790, AT3G62820, AT3G62930, AT3G62970, AT3G63020, AT3G63050, AT3G63070, AT3G63445, AT3G63450, AT3G63480, AT3G66652, AT3G66654, AT4G00130,
AT4G00200, AT4G00250, AT4G00270, AT4G00305, AT4G00872, AT4G00880, AT4G00910, AT4G00940, AT4G01130, AT4G01330, AT4G01400, AT4G01410, AT4G01455, AT4G01460, AT4G01593, AT4G01600, AT4G01650, AT4G01671, AT4G01960, AT4G02030, AT4G02200, AT4G02210, AT4G02220, AT4G02410, AT4G02425,
AT4G02480, AT4G02610, AT4G02620, AT4G02630, AT4G02660, AT4G02800, AT4G02860, AT4G03010, AT4G03140, AT4G03230, AT4G03260, AT4G03285, AT4G03566, AT4G03635, AT4G04180, AT4G04200, AT4G04315, AT4G04460, AT4G04630, AT4G04650, AT4G04670, AT4G04953, AT4G04972, AT4G05018, AT4G05060,
AT4G05091, AT4G05170, AT4G05260, AT4G05497, AT4G05523, AT4G05540, AT4G05620, AT4G05632, AT4G06490, AT4G06676, AT4G07524, AT4G07786, AT4G07950, AT4G08035, AT4G08039, AT4G08160, AT4G08170, AT4G08176, AT4G08270, AT4G08370, AT4G08593, AT4G08967, AT4G08990, AT4G09040, AT4G09090,
AT4G09160, AT4G09360, AT4G09462, AT4G09500, AT4G09640, AT4G09660, AT4G09690, AT4G09750, AT4G09880, AT4G09950, AT4G09965, AT4G09970, AT4G10190, AT4G10260, AT4G10265, AT4G10360, AT4G10390, AT4G10480, AT4G10490, AT4G10550, AT4G10613, AT4G10630, AT4G10740, AT4G10750, AT4G10890,
AT4G10940, AT4G11120, AT4G11160, AT4G11211, AT4G11270, AT4G11320, AT4G11440, AT4G11450, AT4G11550, AT4G11670, AT4G11680, AT4G11690, AT4G11810, AT4G11950, AT4G12060, AT4G12140, AT4G12240, AT4G12334, AT4G12405, AT4G12490, AT4G12580, AT4G12820, AT4G12825, AT4G12830, AT4G12840,
AT4G12850, AT4G12950, AT4G13000, AT4G13030, AT4G13261, AT4G13266, AT4G13360, AT4G13450, AT4G13505, AT4G13550, AT4G13590, AT4G13600, AT4G13650, AT4G13710, AT4G13820, AT4G13918, AT4G13990, AT4G14020, AT4G14090, AT4G14096, AT4G14226, AT4G14250, AT4G14280, AT4G14320, AT4G14330,
AT4G14342, AT4G14380, AT4G14403, AT4G14450, AT4G14490, AT4G14500, AT4G14548, AT4G14740, AT4G14746, AT4G14930, AT4G14990, AT4G15056, AT4G15061, AT4G15240, AT4G15242, AT4G15270, AT4G15420, AT4G15640, AT4G15650, AT4G15660, AT4G15670, AT4G15690, AT4G15700, AT4G15720, AT4G15990
